Organism: Homo sapiens
Source: Harmonizome dataset DisGeNET Gene-Disease Associations
Set type: disease
Association: gene-disease associations curated from genetic association studies
Measurement: genetic association by data aggregation from genome-wide association and other genetic association studies

Genes (9):
LMNA, BTG3, TNF, ADAMTS8, SMAD2, SOSTDC1, TGFB1, CSF3, IL6

Gene list: Linear Scleroderma
Link: https://www.disgenet.org/browser/0/1/0/C0263409
